# calcium ion transmembrane import into cytosol (GO:0097553)

Organism: Homo sapiens
Source: miEAA, GO Annotations indirect mature

microRNAs (185):
hsa-miR-1-3p, hsa-miR-1179, hsa-miR-1185-5p, hsa-miR-1199-5p, hsa-miR-1228-3p, hsa-miR-125a-3p, hsa-miR-125b-5p, hsa-miR-126-3p, hsa-miR-1265, hsa-miR-1276, hsa-miR-1277-5p, hsa-miR-1295b-5p, hsa-miR-1304-3p, hsa-miR-1305, hsa-miR-130b-5p, hsa-miR-136-5p, hsa-miR-146a-3p, hsa-miR-1470, hsa-miR-148a-5p, hsa-miR-1825, hsa-miR-185-5p, hsa-miR-18a-3p, hsa-miR-190a-3p, hsa-miR-1912-3p, hsa-miR-192-3p,
hsa-miR-199a-5p, hsa-miR-199b-5p, hsa-miR-21-5p, hsa-miR-2116-3p, hsa-miR-216a-5p, hsa-miR-216b-5p, hsa-miR-218-5p, hsa-miR-223-5p, hsa-miR-2355-5p, hsa-miR-297, hsa-miR-3123, hsa-miR-3130-5p, hsa-miR-3135a, hsa-miR-3148, hsa-miR-3150b-3p, hsa-miR-3154, hsa-miR-3160-5p, hsa-miR-3161, hsa-miR-3180-5p, hsa-miR-3183, hsa-miR-3184-3p, hsa-miR-3190-3p, hsa-miR-32-5p, hsa-miR-329-3p, hsa-miR-335-5p,
hsa-miR-3606-3p, hsa-miR-3614-3p, hsa-miR-362-3p, hsa-miR-3622a-5p, hsa-miR-363-5p, hsa-miR-3665, hsa-miR-3679-5p, hsa-miR-3691-3p, hsa-miR-371b-5p, hsa-miR-373-5p, hsa-miR-3914, hsa-miR-3915, hsa-miR-3924, hsa-miR-3925-5p, hsa-miR-3928-3p, hsa-miR-3941, hsa-miR-3978, hsa-miR-410-3p, hsa-miR-411-5p, hsa-miR-423-3p, hsa-miR-423-5p, hsa-miR-4257, hsa-miR-4267, hsa-miR-4282, hsa-miR-4290,
hsa-miR-4297, hsa-miR-4303, hsa-miR-4423-3p, hsa-miR-4469, hsa-miR-4482-5p, hsa-miR-452-3p, hsa-miR-4667-3p, hsa-miR-4668-3p, hsa-miR-4670-5p, hsa-miR-4683, hsa-miR-4691-5p, hsa-miR-4699-3p, hsa-miR-4710, hsa-miR-4723-3p, hsa-miR-4747-3p, hsa-miR-4753-3p, hsa-miR-4762-3p, hsa-miR-4766-5p, hsa-miR-4768-5p, hsa-miR-4769-3p, hsa-miR-4775, hsa-miR-4779, hsa-miR-4784, hsa-miR-483-3p, hsa-miR-488-5p,
hsa-miR-494-3p, hsa-miR-495-5p, hsa-miR-500a-5p, hsa-miR-501-5p, hsa-miR-5010-3p, hsa-miR-5011-5p, hsa-miR-507, hsa-miR-511-3p, hsa-miR-512-3p, hsa-miR-513a-3p, hsa-miR-513c-3p, hsa-miR-515-5p, hsa-miR-5189-3p, hsa-miR-5196-3p, hsa-miR-519d-5p, hsa-miR-519e-5p, hsa-miR-520a-5p, hsa-miR-525-5p, hsa-miR-532-3p, hsa-miR-557, hsa-miR-5581-5p, hsa-miR-5582-5p, hsa-miR-5589-3p, hsa-miR-567, hsa-miR-5693,
hsa-miR-5699-5p, hsa-miR-583, hsa-miR-590-3p, hsa-miR-599, hsa-miR-603, hsa-miR-6072, hsa-miR-6077, hsa-miR-6083, hsa-miR-6124, hsa-miR-616-5p, hsa-miR-642a-5p, hsa-miR-6502-3p, hsa-miR-6515-3p, hsa-miR-657, hsa-miR-670-3p, hsa-miR-6732-5p, hsa-miR-6734-3p, hsa-miR-6745, hsa-miR-6747-5p, hsa-miR-6749-3p, hsa-miR-6751-3p, hsa-miR-6752-3p, hsa-miR-6752-5p, hsa-miR-6769b-3p, hsa-miR-6770-5p,
hsa-miR-6792-3p, hsa-miR-6795-3p, hsa-miR-6800-3p, hsa-miR-6804-5p, hsa-miR-6806-5p, hsa-miR-6807-5p, hsa-miR-6817-3p, hsa-miR-6822-3p, hsa-miR-6832-5p, hsa-miR-6833-3p, hsa-miR-6840-3p, hsa-miR-6842-5p, hsa-miR-6847-5p, hsa-miR-6849-3p, hsa-miR-6858-3p, hsa-miR-6867-5p, hsa-miR-6873-3p, hsa-miR-6886-3p, hsa-miR-6887-3p, hsa-miR-6888-5p, hsa-miR-6891-3p, hsa-miR-7-5p, hsa-miR-7106-3p, hsa-miR-7110-3p, hsa-miR-7110-5p,
hsa-miR-7113-3p, hsa-miR-7515, hsa-miR-760, hsa-miR-765, hsa-miR-8057, hsa-miR-8485, hsa-miR-873-5p, hsa-miR-92a-3p, hsa-miR-92b-3p, hsa-miR-938
